Organism: Homo sapiens
Source: Enrichr library Rummagene transcription factors
Set type: gene sets mined from supplementary tables of open-access papers
Resource: https://rummagene.com/

Genes (23):
CTNNB1, RAN, TMF1, ENY2, PSMD14, MCM7, UBE3A, PXN, NSD2, PARK7, SVIL, TRAM1, PSMC4, KDM1A, CARM1, ATAD2, PSMD10, SRA1, JMJD1C, PSMA7, STAT5A, EP300, PELP1

Gene set: PMC4537001-oncotarget-06-13088-s001.pdf-11-Activators Of AR Transcriptional Activity AR
Study: PMC4537001
